Organism: Mus musculus
Source: miEAA, miRWalk GO mature

microRNAs (11):
- mmu-miR-124-3p
- mmu-miR-15a-5p
- mmu-miR-19b-3p
- mmu-miR-340-5p
- mmu-miR-107-3p
- mmu-miR-1a-3p
- mmu-miR-301b-3p
- mmu-miR-133a-3p
- mmu-miR-103-3p
- mmu-miR-297a-5p
- mmu-miR-17-5p

microRNA set: GO0048554 positive regulation of metalloenzyme activity
